Organism: Xenopus laevis
Source: Gene Ontology annotations
Aspect: molecular function
Evidence codes: IEA electronic annotation

Genes annotated directly (3):
- dusp22.L (dual specificity phosphatase 22 L homeolog): enables, IEA
- dusp22.S (dual specificity phosphatase 22 S homeolog): enables, IEA
- dusp22a.L (dual specificity protein phosphatase 22-A L homeolog): enables, IEA

Further genes annotated to more specific terms (8):
alkal1.L, alkal2.L, alkal2.S, artn.L, artn.S, gdnf.L, gdnf.S, mst1.S

GO term: protein tyrosine kinase binding
Binding to protein tyrosine kinase.
Identifier: GO:1990782
Synonyms: tyrosine kinase binding
Parent terms: is a protein kinase binding
Child terms with annotated genes: receptor tyrosine kinase binding (8)
